# heparan sulfate proteoglycan metabolic process (GO:0030201)

Organism: Mus musculus
Source: miEAA, GO Annotations indirect mature

microRNAs (2):
mmu-miR-181a-5p, mmu-miR-297a-5p
